regulation of actomyosin structure organization
Drosophila melanogaster, Gene Ontology annotations

Any process that modulates the frequency, rate or extent of the assembly, arrangement of constituent parts, or disassembly of cytoskeletal structures containing both actin and myosin or paramyosin.

Identifier: GO:0110020
Parent terms: is a regulation of actin cytoskeleton organization
Regulates: regulates actomyosin structure organization
Child terms with annotated genes: regulation of stress fiber assembly (10); regulation of sarcomere organization (3); regulation of cardiac myofibril assembly (2); regulation of cytokinesis, actomyosin contractile ring assembly (2)
Aspect: biological process
Evidence codes: IEA electronic annotation; IGI genetic interaction; IMP mutant phenotype

Genes annotated directly (5):
- Rho1 (Rho1): involved in, IGI with dia PMID:18256194
- dia (diaphanous): involved in, IMP PMID:18256194
- mtm (myotubularin): acts upstream of, IMP PMID:36285521
- mys (myospheroid): involved in, IEA
- step (steppke): involved in, IMP (part of dorsal closure) PMID:28736167

Further genes annotated to more specific terms (16):
- Rok (Rho kinase)
- mir-1 (mir-1 stem loop)
- sals (sarcomere length short)
- Nedd4 (Nedd4)
- sti (sticky)
- RhoGAP68F (Rho GTPase activating protein at 68F)
- Tm2 (Tropomyosin 2)
- pbl (pebble)
- Fhos (Formin homology 2 domain containing)
- Rhp (Rhophilin)
- Abi (Abelson interacting protein)
- CG43658 (uncharacterized protein)
- DAAM (Dishevelled Associated Activator of Morphogenesis)
- if (inflated)
- CG10376 (uncharacterized protein)
- RhoGEF4 (Rho guanine nucleotide exchange factor 4)
